HOXB13 (homeobox B13) (part 3 of 5)
Homo sapiens, UniBind robust binding sites

Method: ChIP-seq peaks with a well-placed motif match, within 1000 bases of a transcription start site; from most of the collection's experiments

Genes with a site, most supported first, continued:
AL132857.1, PAX9, AL162464.1, LOC112268136, GEMIN2, LOC105370460, AL161752.1, FKBP3, LRR1, AL139099.1, RN7SL2, AL627171.1, ENSG00000282885, CDKL1, AL359397.1, PTGER2, ENSG00000289424, FERMT2, AL352979.4, CNIH1, MIR4308, FBXO34, FBXO34-AS1, ENSG00000271484, TMEM260,
AP5M1, EXOC5, NAA30, DACT1, CCDC175, RTN1, AL133299.1, PCNX4, PCNX4-DT, AL049874.3, MNAT1, SNAPC1, PPP2R5E, ENSG00000261242, ESR2, AL049869.2, MAX, AL355076.2, MIR4708, FUT8, ARG2, RDH11, RAD51B, ENSG00000289626, SRSF5,
COX16, MED6, TTC9-DT, ENSG00000259115, SIPA1L1, DNAL1, DLST, MLH3, ACYP1, ZC2HC1C, FOS, TTLL5, ERG28, GPATCH2L, VASH1, AC007686.4, ENSG00000289347, LINC02288, SPTLC2, CEP128, ENSG00000284959, AL049775.2, PSMC1, RPL21P11, TTC7B-AS2,
TC2N, TRIP11, ATXN3, LINC02833, GLRX5, SNHG10, CCDC85C, AL160313.1, ENSG00000271198, WARS1, LOC124903417, LOC124903420, DYNC1H1, HSP90AA1, WDR20, ZNF839, RPL21P13, COA8, ENSG00000256500, ENSG00000279140, TEX22, ELK2AP, ENSG00000229092, IGHV3-62, IGHVIII-67-2,
NBEAP4, MIR1268A, AC090983.1, PDCD6IPP2, NSMCE3, ENSG00000259720, ENSG00000271078, AVEN, EMC4, AC079203.2, ENSG00000231409, DPH6, DPH6-DT, AC013640.1, CDIN1, LINC01852, SPRED1, BMF, BUB1B, RPLP0P10, RPUSD2, KNL1, RAD51, RAD51-AS1, RMDN3,
EXD1, CHP1, AC087721.1, TYRO3, ENSG00000259838, MAPKBP1, JMJD7-PLA2G4B, JMJD7, AC020659.2, PLA2G4B, ZNF106, ENSG00000260282, UBR1, TMEM62, TP53BP1, MAP1A, MFAP1, TRIM69, AC051619.6, AC051619.7, SHF, AC051619.8, BLOC1S6, ENSG00000260170, CEP152,
ENSG00000259700, GALK2, DTWD1, FAM227B, SLC27A2, GABPB1, ENSG00000244879, GABPB1-IT1, LYSMD2, MAPK6, LEO1, MYO5C, PIGB, PIGBOS1, AC092757.3, BNIP2, ENSG00000259238, ICE2, RORA-AS1, VPS13C, ENSG00000259251, TLN2, APH1B, CA12, PPIB,
TRIP4, SPG21, SNORA24B, RNU5A-1, DENND4A, SNAPC5, MIR4512, ZWILCH, RPL4, ENSG00000242634, PIAS1, FEM1B, ENSG00000260657, GLCE, LINC02205, AC009269.5, UACA, TMEM202, ARIH1, ENSG00000261423, ADPGK, NEO1, REC114, CD276, LOXL1-AS1,
UBL7, UBL7-DT, FAM219B, SCAMP5, COMMD4, IMP3, AC105020.6, LOC101929408, ISL2, LOC105370906, TBC1D2B, SH2D7, AC090260.1, SKIC8, AC090607.5, IREB2, CTSH, MTHFS, AC015871.7, ENSG00000277782, RPS17, ENSG00000278013, ENSG00000284803, ENSG00000259315, ENSG00000279758,
AC103876.1, BNC1, ZSCAN2, ENSG00000176700, ENSG00000291159, LOC124900361, AKAP13, MIR7706, MRPS11, MRPL46, ABHD2, AC013565.3, FANCI, TICRR, MESP1, ENSG00000259441, AP3S2, ENSG00000275674, RN7SL736P, IQGAP1, LINC01585, UNC45A, RCCD1, ENSG00000258384, ENSG00000258665,
ENSG00000275929, SV2B, AC127520.1, AC123784.1, ENSG00000258741, MCTP2, LOC105370987, ENSG00000280304, FAM169BP, LINS1, ASB7, ENSG00000259579, LRRK1, ALDH1A3-AS1, SNRPA1, SNRPA1-DT, MRPL28, RPS2, ENSG00000255198, ENSG00000255513, SNORA78, PAM16, RMI2, LOC105371083, AC010401.1,
ENSG00000279729, ITPRIPL2, ENSG00000261427, TMC5, GP2, ACSM3, LYRM1, DCUN1D3, ERI2, LOC105371129, CCNYL7, NUPR1, NFATC2IP, MAZ, AC009133.4, PAGR1, ENSG00000260678, VPS35, MPHOSPH10P1, ENSG00000261804, AC007496.2, RPS15AP34, AC018557.3, AC027682.4, VPS4A,
NIP7, COG8, AARS1, ENSG00000260537, DDX19A, DDX19A-DT, VAC14, CMTR2, DHX38, TXNL4B, ADAMTS18, AC025284.1, AC027279.1, OSGIN1, VPS53, GLOD4, MRM3, AC087392.5, TIMM22, YWHAE, INPP5K, PRPF8, AC130343.2, RPA1, AC090617.1,
SMG6, SRR, TSR1, ENSG00000289388, MNT, METTL16, ANKFY1, NUP88, RPAIN, C1QBP, C17orf100, EIF5A, NEURL4, PER1, MIR4521, AURKB, USP43, AC118755.2, AC005323.1, ENSG00000280168, COX10, COX10-DT, ENSG00000251537, AC005324.5, SNHG29,
ENSG00000277108, SNORD49A, PRPSAP2, ENSG00000265185, ENSG00000262074, ENSG00000263934, B9D1, MAPK7, ENSG00000290544, ENSG00000233098, ENSG00000264689, LOC124900402, SARM1, VTN, RPS7P1, SPAG5, ENSG00000227543, AC010761.5, DHRS13, RNU6-920P, BLMH, CPD, ENSG00000290928, RNF135, MIR4733HG,
EVI2B, MIR365BHG, AC004253.2, UTP6, ENSG00000265574, LNCMB1, ENSG00000263749, ZNF207, MIR632, AC005899.5, MYO1D, AC004147.1, CCT6B, ZNF830, NLE1, ENSG00000266981, SNORD7, PEX12, TAF15, AC015849.2, LYZL6, LOC101927369, PIGW, MYO19, AC243773.1,
AATF, SOCS7, EPOP, PSMB3, LASP1, FBXL20, MED1, ERBB2, PGAP3, MED24, TOP2A, KRTAP9-6, STAT3, WNK4, PSME3, AARSD1, BRCA1, NBR2, NBR1, ENSG00000267002, ENSG00000267340, ENSG00000279602, ARL4D, DHX8, ETV4,
MPP2, TMEM101, HDAC5, GPATCH8, FZD2, CCDC43, ENSG00000279879, ENSG00000267278, ENSG00000233483, WNT3, GOSR2, ENSG00000261886, ENSG00000262633, MIR5089, CDC27, LRRC46, MRPL10, LOC124904151, HOXB3, HOXB9, TTLL6, ATP5MC1, ENSG00000248278, SPOP, FAM117A,
ANKRD40, MIR8059, TOB1-AS1, LINC02071, AC005823.1, RN7SKP14, ANKFN1, COIL, MSI2, ENSG00000264914, VEZF1, SRSF1, ENSG00000266086, RNF43, ENSG00000285897, SEPTIN4-AS1, ENSG00000289147, GDPD1, YPEL2, CLTC, AC091271.1, TUBD1, RPS6KB1, MED13, ENSG00000289293,
AC008026.3, TANC2, CCDC47, DDX42, SMURF2, RNU7-115P, ENSG00000289587, NOL11, AC011591.1, LINC01497, ENSG00000267471, LINC02097, RPL38, OTOP3, SUMO2, SLC25A19, GRB2, WBP2, FBF1, FOXJ1, RNF157-AS1, AANAT, UBE2O, SNHG16, SNORD1C,
SNHG20, SEPTIN9, LOC400622, LINC01987, BIRC5, ENSG00000279886, CYTH1, CBX2, LINC01978, ENSG00000279259, RNF213, NPTX1, ENSG00000290024, ENSG00000280351, AC110285.5, MCRIP1, LRRC45, CENPX, AC129510.1, AC132872.3, RAB40B, ENSG00000289945, FN3K, AC024361.3, METRNL,
USP14, THOC1, ENSG00000263884, ENOSF1, AP000894.4, AP005136.3, MYL12B, MYL12-AS1, TGIF1, AP002478.2, ENSG00000279885, PPP4R1, ENSG00000263627, AC006238.1, ENSG00000264311, CHMP1B, CEP76, CEP192, ENSG00000266969, AP005131.4, MIMS1, LINC01443, AP005242.3, ROCK1, SNRPD1,
RNU6-702P, RBBP8-AS1, RMC1, NPC1, RPL23AP77, CABYR, OSBPL1A, AC090206.1, DSC2, AC017100.1, TRAPPC8, ZNF397, MIR924HG, PIK3C3, ENSG00000267337, SETBP1, ENSG00000288545, EPG5, HAUS1, ENSG00000279354, RNU6-1131P, RNA5SP456, CTIF, SKA1, MRO,
RAB27B, TXNL1, ENSG00000267396, ENSG00000224367, LMAN1, AC016229.2, TMX3, LOC100418959, CYB5A, AC009704.3, ENSG00000266844, AC134978.1, AC087399.1, LOC124904332, AC068473.5, BSG, ENSG00000267751, POLRMT, FAM174C, NDUFS7, DAZAP1, MBD3, REXO1, KLF16, AC012615.5,
MKNK2, TIMM13, GADD45B, ZNF555, NCLN, DAPK3, MAP2K2, SIRT6, ANKRD24, CHAF1A, ENSG00000267550, TIMM44, AC010336.8, MARCHF2, ENSG00000196605, TMED1, C19orf38, SMARCA4, PRKCSH, ODAD3, ZNF653, ELOF1, ZNF627, ENSG00000278897, ZNF433-AS1,
ENSG00000286098, ZNF844, ZNF44, FBXW9, TNPO2, GET3, JUNB, GCDH, CALR, GADD45GIP1, MRI1, RFX1, AC022098.4, ENSG00000141858, ADGRE5, DDX39A, PKN1, GIPC1, ADGRE2, OR7A17, ENSG00000225067, AP1M1, AC020911.3, KLF2-DT, SIN3B,
MVB12A, HMGB3P29, AC010319.3, FCHO1, RPL18A, PIK3R2, ENSG00000268173, ENSG00000269145, MPV17L2, LSM4, ELL, KXD1, UBA52, COPE, DDX49, ZNF506, ENSG00000267581, ENSG00000267383, ZNF724, ENSG00000269107, ENSG00000283201, AC092329.4, ZNF91, UQCRFS1, UQCRFS1-DT,
POP4, AC008507.2, ENSG00000261316, ENSG00000289378, CHST8, ZNF30, ENSG00000270876, FXYD7, LSR, ENSG00000288942, COX6B1, KMT2B, PROSER3, NFKBID, WDR62, THAP8, TBCB, POLR2I, ENSG00000279504, LINC00665, ZFP14, ZNF566, ZNF566-AS1, ZNF790-AS1, ZNF790,
ZNF420, AC010632.1, ZNF585A, ZNF585B, ZNF875, ZFP30, ENSG00000267319, C19orf33, CATSPERG, PSMD8, TSLIG3C, LGALS4, FBXO27, PAF1, MED29, RPS16, ENSG00000187534, PSMC4, MAP3K10, PRX, SERTAD3, SNRPA, ACTMAP, HNRNPUL1, CCDC97,
LOC105372401, PCAT19, AC243960.3, ENSG00000289298, ARHGEF1, POU2F2, ENSG00000254887, RNU4-60P, PSG8-AS1, AC005392.3, TEX101, SMG9, ZNF283, ZNF45, ZNF155, ZNF223, ZNF224, ZNF234, ENSG00000289428, ZNF226, AC138470.2, ZNF235, ENSG00000267188, ZNF229, CEACAM20,
ENSG00000279095, AC092306.1, TOMM40, ENSG00000267282, CLPTM1, CLASRP, ZNF296, ENSG00000267348, ERCC1, FOSB, QPCTL, SNRPD2, SIX5, PPP5C, SAE1, MIR3190, MIR3191, CCDC9, AC008532.1, KPTN, ENSG00000268061, ENSG00000278999, SELENOW, ELSPBP1, PLA2G4C-AS1,
LIG1, AC011466.1, CARD8, CARD8-AS1, ODAD1, TMEM143, SYNGR4, GRWD1, SPHK2, RPL18, C19orf73, RPL13A, PNKP, TBC1D17, AKT1S1, MYH14, NR1H2, POLD1, KLK4, ETFB, ENSG00000268889, ENSG00000254760, FPR3, ZNF615, ZNF616,
ZNF836, ENSG00000267827, AC010320.1, ENSG00000289102, ZNF701, ZNF611, ZNF320, ZNF677, ZNF813, AC022137.4, VN1R103P, NDUFA3, OSCAR, MBOAT7, TSEN34, ENSG00000224579, LENG8, LENG8-AS1, RNU6-222P, PPP1R12C, AC010327.8, PPP6R1, RPL28, ZNF628, ENSG00000269859,
ZNF524, FIZ1, ZNF581, U2AF2, EPN1, ZSCAN5A, AC006116.9, ZNF542P, PEG3, MIMT1, ZNF460, ZNF460-AS1, ZNF304, AC005261.2, ZNF548, ENSG00000269533, ZNF550, ZNF416, ZNF211, ZNF776, ZNF814, ZSCAN1, ZNF135, ZNF329, ERVK3-1,
ZNF446, AC012313.7, SH3YL1, TRAPPC12, ENSG00000289136, ENSG00000232044, MIR7158, KIDINS220, AC092687.2, SLC66A3, RNU6-1081P, LPIN1, LOC100506474, AC011897.1, KCNS3, RDH14, RNU6-961P, ENSG00000289567, TRIM54, ZNF513, NRBP1, AC074011.1, RNA5SP89, LOC100505774, CLIP4,
DPY30, ENSG00000288937, SLC30A6, SLC30A6-DT, SULT6B1, CEBPZOS, NDUFAF7, CEBPZ, CYP1B1, ATL2, HNRNPLL, SRSF7, GEMIN6, SOS1, MAP4K3, MAP4K3-DT, ENSG00000227028, EML4-AS1, ZFP36L2, LINC01126, LRPPRC, ENSG00000288707, SLC3A1, PREPL, AC093833.1,
SRBD1, EPCAM, ENSG00000234690, MSH6, FBXO11, LOC100506235, AC009975.2, NRXN1, AC007682.1, ACYP2, ENSG00000289065, AC092839.2, SPTBN1, FANCL, AC007250.1, PAPOLG, REL-DT, REL, AC010733.2, SANBR, ENSG00000212978, DEMA1, FAM161A, ENSG00000289247, CCT4,
TMEM17, EHBP1, AC012368.1, ENSG00000226756, ENSG00000288986, RPL11P1, RAB1A, ACTR2, ENSG00000273763, LOC105369167, C1D, PPP3R1, PPP3R1-AS1, GFPT1, SMANTIS, GMCL1, SNRNP27, PCBP1-AS1, C2orf42, TIA1, ADD2, TEX261, ENSG00000258881, NAGK, AC007881.3,
PAIP2B, RAB11FIP5, AC010913.1, ENSG00000204872, ENSG00000271536, MTHFD2, AC073263.2, ENSG00000234877, SUCLG1, ENSG00000289076, ENSG00000186854, LINC01964, GGCX, VAMP8, ATOH8, POLR1A, PTCD3, MIR4779, MRPL35, CD8A, CD8B, ENSG00000291013, MRPS5, PROM2, STARD7,
ENSG00000204685, KANSL3, LMAN2L, ANKRD39, ANKRD36, ACTR1B, LOC124900516, LINC02611, ENSG00000231822, LIPT1, ENSG00000273155, TXNDC9, PDCL3, CNOT11, ENSG00000234177, AC012360.2, NCK2, ENSG00000290119, CCDC138, ACOXL, ENSG00000236307, AC012442.1, IL1A, AC104653.2, ENSG00000227291,
CLASP1, NIFK-AS1, BIN1, POLR2D, RPL21P34, PLEKHB2, GRAMD4P8, RAB3GAP1, DARS1, HNMT, LOC100420430, LINC01817, STAM2, AC079790.2, RPRM, LINC01876, NR4A2, UPP2, AC013731.1, BAZ2B-AS1, AC008063.2, SCN9A, B3GALT1, AC073050.1, STK39,
MIR4774, SPC25, FASTKD1, PPIG, CFAP210, PHOSPHO2, ENSG00000213160, ENSG00000214369, SP5, LINC01124, METTL8, DYNC1I2, SLC25A12, AC078883.2, ENSG00000232788, CDCA7, OLA1, HOXD8, ENSG00000237380, HNRNPA3, AC079305.3, MIR4444-1, AGPS, ENSG00000227241, RNU5E-9P,
OSBPL6, FKBP7, ENSG00000237298, AC009948.3, RNU7-104P, AC093911.1, ZNF385B, CWC22, ITPRID2, AC093639.2, ZC3H15, GULP1, AC133106.1, OSGEPL1, OSGEPL1-AS1, PMS1, ORMDL1, MFSD6, AC006460.2, AC005540.1, LINC01825, CCDC150, ENSG00000282836, GTF3C3, PGAP1,
ANKRD44, ENSG00000225979, MARS2, FTCDNL1, RNU6-651P, MPP4, ENSG00000240761, ICA1L, ICOS, AC016903.1, LOC105373845, NDUFS1, EEF1B2, PIKFYVE, RPE, KANSL1L, VWC2L, ARPC2, CTDSP1, TTLL4, CYP27A1, LOC124906119, ENSG00000236445, CNPPD1, ENSG00000290093,
LOC105373888, ENSG00000231802, RPL23AP28, FARSB, ACSL3, DOCK10, COL4A4, MFF, MFF-DT, RN7SKP283, CAB39, PSMD1, LINC00471, COPS7B, EIF4E2, TIGD1, MIR5001, MSL3P1, ENSG00000279809, AGAP1-IT1, UBE2F, UBE2F-SCLY, AC012485.2, GPR35, HDLBP,
SEPTIN2, THAP4, AL034548.1, C20orf96, ZCCHC3, SDCBP2, SDCBP2-AS1, FKBP1A, ENSG00000274322, MIR6869, ENSG00000226644, ENSG00000286022, AL121899.4, IDH3B, ENSG00000228293, ENSG00000241690, LINC01730, AP5S1, MAVS, MIR103A2, MIR103B2, PRNP, ENSG00000252096, CDS2, PCNA,
CRLS1, MCM8-AS1, FERMT1, HAO1, TMX4, ENSG00000229766, PLCB4, AL353612.1, PAK5, MKKS, SLX4IP, AL161938.1, FLRT3, ENSG00000236474, DZANK1, RBBP9, SMIM26, ENSG00000284776, AL121761.1, XRN2, AL117332.1, NKX2-2, ENSG00000289431, ENSG00000278410, NXT1,
ACSS1, ENSG00000279322, AL121772.2, HM13-AS1, MIR3193, TPX2, ENSG00000289492, PDRG1, TM9SF4, EIF2S2, AHCY, TP53INP2, ENSG00000225336, RBM39, AL035420.1, NORAD, DLGAP4, NDRG3, AL034422.1, BLCAP, CTNNBL1, TGM2, RALGAPB, SACK1D, MAFB,
FITM2, ENSG00000168746, SYS1, SYS1-DBNDD2, SPINT3, WFDC11, DNTTIP1, WFDC3, TP53RK, EYA2, LOC100131496, STAU1, PEDS1-UBE2V1, PEDS1, RN7SL636P, AL133230.1, ADNP, ATP9A, ENSG00000236352, CYP24A1, PFDN4, RBM38, ENSG00000124097, VAPB, AL050327.1,
PPP1R3D, FAM217B, ENSG00000228340, ENSG00000289577, BX640515.1, TAF4, LOC105372705, PSMA7, ENSG00000289537, ADRM1, AL499627.2, AL357033.3, MHENCR, TPD52L2, ENSG00000268858, ENSG00000290226, UCKL1, AJ239318.1, HSPA13, ASMER1, ENSG00000226580, LINC01687, ENSG00000287109, ADAMTS1, ADAMTS5,
HEMK2, LINC00189, TIAM1, TIAM1-AS1, SOD1, ENSG00000234509, URB1, ENSG00000256073, LOC101928107, IFNGR2, DNAJC28, CRYZL1, ENSG00000237945, ATP5PO, RCAN1, ENSG00000159216, RPL34P3, CBR3, CBR3-AS1, ENSG00000223741, HLCS, VPS26C, DYRK1A, AP001437.1, AP001437.2,
ENSG00000289927, ERG, AF129408.1, GET1, GET1-SH3BGR, LCA5L, B3GALT5, AF064860.1, AP001625.2, ERVH48-1, MIR6070, CSTB, RRP1, CFAP410, AP001062.2, ENSG00000289857, KRTAP10-5, ENSG00000289448, ENSG00000288885, PRMT2, XKR3, AC006946.3, CECR2, AC007666.2, BCL2L13,
ATP6V1E1, HIRA, MRPL40, UFD1-AS1, C22orf39, UFD1, CDC45, ENSG00000281548, TRMT2A, RANBP1, DGCR6L, AC007663.3, KRT18P5, SNAP29, PI4KA, THAP7, THAP7-AS1, SDF2L1, ENSG00000227710, IGLVV-58, PRAME, PRAME-AS, AC244250.1, IGLV2-8, MIR650,
SMARCB1, ENSG00000237601, ENSG00000231466, AL020994.1, HSCB, GAS2L1, THOC5, NIPSNAP1, ZMAT5, UQCR10, AC004882.3, ASCC2, MORC2-AS1, EIF4ENIF1, AL096701.4, LARGE1, Z95114.4, FOXRED2, PDXP-DT, PDXP, ENSG00000100101, NOL12, GCAT, ANKRD54, MIR658,
MICALL1, CBY1, FAM227A, LOC124905119, RPL3, SNORD43, ENSG00000261202, EP300-AS1, ZC3H7B, PHF5A, ACO2, CCDC134, SMDT1, POLDIP3, Z93241.1, RNU12, PACSIN2, TTLL1, TTLL12, SULT4A1, PARVG, PHF21B, ENSG00000235159, ENSG00000289044, AL008720.1,
SCO2, AC087430.1, ENSG00000144455, ITPR1, EDEM1, GRM7, RNU4ATAC17P, SSUH2, RAD18, THUMPD3-AS1, OGG1, RPUSD3, CRELD1, BRK1, IRAK2, ENSG00000272410, ENSG00000289763, LOC102723663, TAMM41, TSEN2, RPL32, IQSEC1, CHCHD4, TMEM43, CAPN7,
HACL1, BTD, RN7SL4P, AC090946.1, AC144521.1, RAB5A, EFHB, SGO1, ENSG00000231304, C11orf98P3, UBE2E1, NPM1P23, NGLY1, CMTM6, RPL31P18, GLB1, TMPPE, CRTAP, UBP1, CLASP2, MLH1, EPM2AIP1, VILL, ACAA1, MYD88,
OXSR1, LOC105377035, SLC25A38, MYRIP, ENSG00000223797, ZNF621, TRAK1, SS18L2, SEC22C, ENSG00000289558, ZNF35, ENSG00000288703, CCR5, ENSG00000288718, SCAP, ELP6, MAP4, RPS27P30, SHISA5, WDR6, IMPDH2, AC137630.3, GMPPB, MON1A, GNAI2,
HYAL3, NAA80, HEMK1, ABHD14B, ACY1, POC1A, UQCC5, NEK4, ITIH4, ACTR8, SELENOK, ENSG00000289063, WNT5A, ARHGEF3, AC097358.2, ACOX2, CFAP20DC-AS1, AC093418.1, RNU6-139P, THOC7, ATXN7, MAGI1, RN7SL482P, EOGT, ENSG00000244513,
EIF4E3, LINC00877, AC112219.2, ENSG00000163602, ENSG00000242741, AC117462.1, LINC02050, CADM2, LOC124906345, C3orf38, ENSG00000176243, ARL6, DCBLD2, AC091212.1, ENSG00000184220, ADGRG7, TFG, PCNP, ZBTB11, ENSG00000244119, CEP97, NFKBIZ, CBLB, ENSG00000288848, ENSG00000239828,
PHLDB2, AC117509.1, SLC9C1, SLC35A5, ATG3, CCDC80, GTPBP8, AC074044.1, NEPRO-AS1, NAA50, ATP6V1A, AC108693.2, GRAMD1C, AC026341.1, ENSG00000288896, B4GALT4, TMEM39A, PLA1A, ENSG00000240774, RABL3, GTF2E1, RPL7AP11, WDR5B, SLC49A4, HSPBAP1,
HACD2, ENSG00000239523, UMPS, ENSG00000288713, LINC02614, SLC41A3, SLC41A3-AS1, LOC105374088, TXNRD3, RNU6-1047P, KBTBD12, RNU2-37P, ENSG00000244300, RPN1, ACAD9, ENSG00000206417, H1-10, RPL32P3, MBD4, IFT122, UBA5, ENSG00000251011, ANAPC13, CEP63, PCCB,
STAG1, CEP70, FAIM, PIK3CB, ENSG00000276304, ZBTB38, ENSG00000288585, RNF7, ENSG00000285558, PLS1, HLTF, HLTF-AS1, COMMD2, RNF13, TSC22D2, GPR171, MBNL1, MBNL1-AS1, P2RY1, RAP2B, AC117394.2, ENSG00000289885, LINC03109, DHX36, GPR149,
AC091607.2, ENSG00000289409, AC092944.3, ENSG00000279311, IQCJ-SCHIP1, LINC01322, SERPINI1, MYNN, AC078795.1, SEC62, FHL1P1, RPL22L1, TNFSF10, LINC02068, AC008180.2, DDX5P1, AC104640.1, AC026355.2, ZNF639, LINC02053, AC012081.1, DCUN1D1, MAP6D1, EIF2B5, ENSG00000272721,
ABCF3, MAP3K13, SENP2, ETV5, RFC4, AC092941.1, AC092941.2, LOC124906319, TMEM44, ENSG00000229334, MIR570, UBXN7-AS1, UBXN7, RUBCN, DRC9, RPL35A, LMLN, ZNF876P, PCGF3-AS1, SPON2, MXD4, ENSG00000237170, MRFAP1, MRFAP1L2, LINC02482,
MRFAP1L1, LINC02517, CC2D2A, QDPR, ADGRA3, ENSG00000248444, CCDC149, ANAPC4, RBPJ, TBC1D19, STIM2-AS1, ENSG00000286321, PGCKA1, RELL1, AC098680.2, KLHL5, AC079921.2, RNU6-32P, RFC1, KLB, LIAS, RPL9, UGDH, UGDH-AS1, PDS5A,
ENSG00000205794, RNU7-74P, ENSG00000289761, LINC00682, AC111198.1, ENSG00000249330, OCIAD1, CWH43, SCFD2, AC105384.1, AC110792.3, RNU6-652P, PAICS, PPAT, SRP72, ENSG00000289393, POLR2B, MIR548AG1, ENSG00000250030, UBA6, UBA6-DT, ENSG00000162840, ENSG00000198277, ENSG00000250277, UGT2B4,
CSN1S2AP, CSN3, ENAM-AS1, SLC4A4, ADAMTS3, COX18, LOC124900180, PPBPP2, ENSG00000249942, RCHY1, THAP6, USO1, ENSG00000229717, CXCL11, ANXA3, LOC101928893, RN7SL127P, THAP9, THAP9-AS1, PLAC8, COQ2, ENSG00000213608, ABRAXAS1, ENSG00000250546, WDFY3-AS1,
WDFY3-AS2, ENSG00000284968, ENSG00000249262, SPARCL1, ABCG2, PPM1K, PPM1K-DT, AC107067.1, HERC6, MMRN1, AC110800.1, TSPAN5, ENSG00000227118, ADH5, LOC100507053, AC097459.1, ENSG00000251309, SLC39A8, UBE2D3, ENSG00000246560, SLC9B1, BDH2, AC004047.1, CXXC4, ARHGEF38,
ENSG00000250522, NPNT, OSTC, KRT19P3, LINC02945, AP1AR, ENSG00000260526, AC093879.2, USP53, ENSG00000178636, NUDT6, LINC01091, TUBAP10, JADE1, PCDH18, NOCT, RN7SL382P, NDUFC1, ELMOD2, RNF150, NOAZFP, USP38, OTUD4, SMAD1, MIR7849,
NR3C2, ENSG00000279016, LRBA, LRAT, CTSO, PPID, MARCHF1, TMEM192, DDX60, DDX60L, HPF1, ENSG00000198948, SAP30-DT, SAP30, RPL5P11, HAND2, HAND2-AS1, WDR17, ENSG00000289520, LINC01098, ING2-DT, STOX2, AC074194.1, CASP3, PRIMPOL,
ACSL1, ENSG00000286256, SLC25A4, SNX25, CFAP97, LRP2BP, SORBS2, F11-AS1, ENSG00000249742, COPS3P1, TRIML2, FRG1, FRG1-DT, NDUFS6, MRPL36, IRX4, ENSG00000249116, ICE1, ICE1-DT, CFAP90, LINC02226, MIR4458HG, AC091965.1, LOC100419318, AC027335.1,
ROPN1L, ENSG00000250600, DAP, DAP-DT, ANKH, FBXL7, MIR887, LINC02217, PRDM9, LINC02103, DROSHA, MIR4279, NPR3, AC025754.1, RAD1, BRIX1, CAPSL, CAPSL-DT, SKP2, LMBRD2, CPLANE1, CPLANE1-AS1, RNU7-75P, NUP155, RNU6-1190P,
ENSG00000248587, AC010425.1, RICTOR, ENSG00000289196, C9, LINC00604, ENSG00000289540, TTC33, ENSG00000249266, AC008875.1, ANXA2R, ANXA2R-AS1, ZBTB35, ENSG00000249888, CCL28, TMEM267, AC114956.3, PAIP1, MRPS30, MRPS30-DT, RNU6-1296P, ARL15, ENSG00000288957, SNX18, GPX8,
SETD9, ENSG00000233943, RNU6-806P, PART1, ENSG00000273701, ENSG00000275634, DIMT1, PPWD1, CENPK, TRIM23, TRAPPC13, SHLD3, NLN, SGTB, ERBIN, MAST4, ENSG00000229666, TILRLS, KGD4, CDK7, CCDC125, AK6, RAD17, TAF9, AC145141.2,
ENSG00000249085, MIR4804, LOC101060067, ENSG00000251604, GCNT4, AGGF1, ENSG00000285000, ZBED3, ZBED3-AS1, PDE8B, ARSB, LOC124900204, ZFYVE16, ENSG00000289317, RNU6-727P, LYSMD3, ENSG00000287180, ARSK, SKIC3, RFESD, GLRX, GGCTP1, PCSK1, PPIP5K2, LINC02115,
LOC101930276, FBXL17, ENSG00000286503, PJA2, ENSG00000271849, STARD4-AS1, EPB41L4A-AS3, EPB41L4A, APC, DCP2, LOC124901048, AC010267.1, DMXL1, ENSG00000288890, PHAX, LMNB1-DT, MARCHF3, MEGF10, MEGF10-DT, LYRM7, FNIP1, SHROOM1, SKP1, UBE2B, ENSG00000273345,
SEC24A, C5orf24, PCBD2, ENSG00000279799, ENSG00000275646, ETF1, PAIP2, SPATA24, ANKHD1, ANKHD1-DT, ANKHD1-EIF4EBP3, IK, NDUFA2, MIR3655, WDR55, VTRNA1-2, PCDHA13, ENSG00000278901, ENSG00000288892, PCDHB8, ENSG00000279472, TAF7, ENSG00000288095, PCDHGA8, FGF1,
ENSG00000279130, RNU7-156P, MARCOL, TCOF1, RPS14, TNIP1, ENSG00000289970, MFAP3, FAM114A2, FAXDC2, THG1L, EBF1, ENSG00000279204, ZBED8, HMMR, MAT2B, RPS15P6, INSYN2B, STK10, LINC01485, NSG2, AC008413.2, SFXN1, CPLX2, NOP16,
HIGD2A, SNCB, EIF4E1B, TSPAN17, UIMC1, NSD1, GRK6, DDX41, FAM193B, ENSG00000272459, TMED9, HNRNPAB, ENSG00000289390, RUFY1, CANX, SQSTM1, FLT4, MGAT1, FOXO1B, AC008443.9, AL357054.3, SERPINB6, RPS25P7, AL022724.2, SIRT5,
CD83, KIF13A, ID4, AL022726.1, PRL, DCDC2, MRS2, C6orf62, ENSG00000282804, CARMIL1, ENSG00000217408, LINC02980, H4C2, H3C3, H2BC8, H2AC8, BTN3A2, ENSG00000290055, BTN1A1P1, LOC105374988, ABT1, VN1R12P, ZNF391, ZNF184, AL021918.5,
H2BC14, H2AC14, H2BC16P, H2AC16, H2BC17, H2AC17, ZSCAN16, ZSCAN31, ENSG00000289467, ENSG00000290051, ENSG00000287279, OR2J3, POLR1H, POLR1HASP, ENSG00000278773, ABCF1, ENSG00000290047, MRPS18B, PPP1R10, C6orf136, DHX16, MDC1, TUBB, HCG20, VARS2,
ENSG00000222895, ENSG00000228432, HSPA1B, ENSG00000289829, SNORD48, SNHG32, NEU1, C2, EHMT2, WHR1, DXO, GPSM3, HLA-DOB, TAP1, VPS52, RPS18, PFDN6, WDR46, MIR6834, RGL2, ENSG00000289100, DAXX, KIFC1, ZBTB9, ENSG00000274259,
BAK1, MIR3934, HMGA1, ENSG00000288879, RPS10, RPS10-NUDT3, PPARD, KCTD20, PXT1, MIR3925, GLO1, SAYSD1, KCNK5, LOC105375050, NFYA, OARD1, PGC, PEX39, PEX6, CUL7, SRF, DLK2, XPO5, POLH, MAD2L1BP,
GTPBP2, SCIRT, SLC29A1, CLIC5, ADGRF4, CRISP3, PKHD1, ENSG00000216775, LOC730101, ENSG00000146147, DST, ENSG00000226803, SPTLC1P3, PHF3, SLC25A6P6, SLC17A5, SENP6, RNU6-1016P, IRAK1BP1, TTK, IBTK, UBE3D, CEP162, ENSG00000280232, RNU4-72P,
ENSG00000213204, CFAP206, UBE2J1, RN7SKP110, MAP3K7, UFL1, KLHL32, MMS22L, MIR2113HG, PNISR, ENSG00000228506, TSTD3P, ENSG00000287397, LOC105377918, HACE1, ENSG00000271099, RPL7AP35, PRDM1, U4, ATG5, CRYBG1, AL356859.1, RTN4IP1, QRSL1, CD24,
BEND3, SEC63, ENSG00000272476, ENSG00000286562, AFG1L, ENSG00000228976, SMPD2, PPIL6, ENSG00000286691, GTF3C6, TUBE1, FAM229B, LAMA4, LOC101927664, LOC105377953, LINC02541, FO393415.3, MARCKS, DSE, TSPYL1, KPNA5, RFX6, ROS1, GOPC, SLC35F1,
CEP85L, ENSG00000225549, ASF1A, NCOA7, ECHDC1, THEMIS, ARHGAP18, L3MBTL3, AL583803.1, VNN3P, AL445190.1, ALDH8A1, BCLAF1, LOC124901408, IL22RA2, ENSG00000220412, ARFGEF3, PBOV1, LOC124900217, CCDC28A, CCDC28A-AS1, REPS1, CITED2, ENSG00000286452, ADGRG6,
AIG1, ENSG00000229017, PHACTR2, ENSG00000276680, STX11, EPM2A, AL023806.1, FBXO30, EPM2A-DT, SASH1, LOC124901426, KATNA1, LATS1, RAET1E, ENSG00000285991, ULBP2, ENSG00000219298, ENSG00000231120, RAET1L, ENSG00000213089, AL133260.2, FBXO5, AL080276.2, MTRF1L, TMEM242,
ENSG00000271040, MIR3692, SERAC1, GTF2H5, SRP72P2, TMEM181, LINC02901, MRPL18, TCP1, IGF2R, AFDN, BX322234.2, WDR27, C6orf120, ENSG00000285733, AL596442.4, PSMB1, TBP, LINC03014, LINC03015, AC093627.7, AC092171.4, ACTB, RPA3, UMAD1,
ENSG00000283549, NXPH1, ENSG00000271526, ENSG00000278446, PHF14, AC004160.1, THSD7A, TMEM106B, TAS2R2, RPL6P21, SOSTDC1, ENSG00000287799, BZW2, TSPAN13, AGR2, LOC105375170, BRWD1P3, SP8, SP4, TOMM7, ENSG00000286703, AC005165.3, HNRNPA2B1, HOXA4, ENSG00000243766,
ENSG00000277469, ENSG00000278708, EVX1, EVX1-AS, TAX1BP1, TAX1BP1-AS1, CREB5, AC007285.2, ENSG00000196295, ENSG00000244480, AC005154.4, ENSG00000290103, NT5C3A, ANLN, MATCAP2, TRGJP, TARP, TRGV11, TRGV7, STK17A, URGCP, URGCP-MRPS24, ZMIZ2, PPIA, CCM2,
AC073968.2, AC020743.1, FIGNL1, ENSG00000290114, ENSG00000218586, NIPSNAP2, ZNF680, ZNF138, CCT6P1, ENSG00000230295, SBDS, LOC105375341, POM121, AC211476.2, NSUN5, TBL2, METTL27, STYXL1, MDH2, RNU6-863P, CCDC146-AS1, RSBN1L, APTR, RNU6-337P, GNAI1,
ENSG00000233491, HGF, CACNA2D1, PCLO, AC079799.1, DMTF1, DMTF1-AS1, TMEM243, ABCB4, STEAP1, AC002456.1, PTP4A1P3, AC000058.1, AKAP9, PEX1, RBM48, SAMD9, CASD1, PON2, DYNC1I1, ASNS, TMEM130, MIR3609, ARPC1A, ENSG00000284292,
LOC105375421, ZBED8L, COPS6, ZCWPW1, MEPCE, AGFG2, ACTL6B, GIGYF1, SRRT, UFSP1, RN7SKP54, FIS1, AC005096.1, ALKBH4, LRWD1, MIR5090, NAMPT-AS1, AC005050.3, CBLL1, CBLL1-AS1, DLD, LAMB4, DNAJB9, THAP5, IMMP2L,
DOCK4, SAMTOR, SMIM30, ENSG00000289630, MIR3666, ENSG00000279086, ENSG00000235945, ENSG00000004866, ST7-OT4, ENSG00000275359, ENSG00000277583, ENSG00000287829, ENSG00000227532, LSM8, RPL18P4, FEZF1, SPAM1, PPIAP93, IMPDH1, CALU, ATP6V1F, FLNC-AS1, TMEM209, SSMEM1, CPA2
